Cell type: Naive T(Th0) cell, Brain, Hodgkin Lymphoma
Species: Mus musculus
Database: CellMarker 2.0
Cell Ontology: CL:0000898
Papers: DropletQC: improved identification of empty droplets and damaged cells in single-cell RNA-seq data. Genome biology 2021 (PMID 34857027)
Tissue: Brain
Condition: Hodgkin Lymphoma

Marker genes (3):
- Ccr7 (C-C motif chemokine receptor 7): experiment (PMID 34857027)
- Il7r (interleukin 7 receptor): experiment (PMID 34857027)
- Lef1 (lymphoid enhancer binding factor 1): experiment (PMID 34857027)
